Organism: Saccharomyces cerevisiae S288C
Source: Gene Ontology annotations
Aspect: molecular function
Evidence codes: IBA biological aspect of ancestor; IDA direct assay

Genes annotated directly (3):
- HST1: enables, IBA
- HST2: enables, IDA PMID:16648462
- SIR2: enables, IDA PMID:10693811; IBA

GO term: histone H4K16 deacetylase activity, NAD-dependent
Catalysis of the reaction: histone H4 N6-acetyl-L-lysine (position 16) + NAD+ + H2O = histone H4 L-lysine (position 16) + 2''-O-acetyl-ADP-D-ribose + nicotinamide. This reaction transfers an acetyl group attached to a lysine residue in H4K16 to NAD, producing nicotinamide.
Identifier: GO:0046970
Synonyms: NAD-dependent histone deacetylase activity (H4-K16 specific); NAD-dependent histone H4-K16 deacetylase activity; NAD-dependent histone H4K16 deacetylase activity
Parent terms: is a histone deacetylase activity, NAD-dependent; is a histone H4K deacetylase activity
